Organism: Homo sapiens
Source: miEAA, Published cell specific mature

microRNAs (21):
hsa-let-7i-5p, hsa-miR-1185-1-3p, hsa-miR-1228-3p, hsa-miR-1262, hsa-miR-145-5p, hsa-miR-152-3p, hsa-miR-3117-3p, hsa-miR-3129-3p, hsa-miR-369-3p, hsa-miR-379-5p, hsa-miR-450a-5p, hsa-miR-4520-5p, hsa-miR-4524a-5p, hsa-miR-4526, hsa-miR-494-3p, hsa-miR-655-3p, hsa-miR-6787-3p, hsa-miR-6857-3p, hsa-miR-758-3p, hsa-miR-770-5p, hsa-miR-940

microRNA set: Mesodermal cell
